Gene set: regulation of apoptotic process involved in development (GO:1904748)
Species: Caenorhabditis elegans
Database: WormEnrichr library GO Biological Process GeneRIF
Set type: genes linked to the term through PubMed papers that mention both

Genes (21):
cep-1, pat-2, misc-1, abcf-3, dlc-1, egl-1, car-1, ced-9, ceh-34, cdc-42, lst-4, eif-3.K, cgh-1, drp-1, bir-1, ced-3, eya-1, ced-1, wts-1, atad-3, gcn-1
